# establishment of planar polarity involved in neural tube closure

Organism: Rattus norvegicus
Source: Gene Ontology annotations
Aspect: biological process
Evidence codes: ISO sequence orthology

Coordinated organization of groups of cells in the plane of an epithelium that contributes to the closure of the neural tube.

Genes annotated directly (2):
- Vangl2 (VANGL planar cell polarity protein 2): acts upstream of or within, ISO
- Cthrc1 (collagen triple helix repeat containing 1): acts upstream of or within, ISO

Identifier: GO:0090177
Parent terms: is a establishment of planar polarity of embryonic epithelium; is a embryonic morphogenesis; part of neural tube closure
